# Amacrine cells, Retina

Organism: Macaca fascicularis
Source: singleCellBase
Tissue: Retina

Markers, PMID 30712875 (8):
TFAP2B, GAD2, C1QL1, SLC6A9, TFAP2A, GAD1, C1QL2, TFAP2C

Papers: Molecular Classification and Comparative Taxonomics of Foveal and Peripheral Cells in Primate Retina
